MP_ABNORMAL_MEROCRINE_GLAND_PHYSIOLOGY
Mus musculus, MSigDB 2026.2.Mm, Mammalian Phenotype Ontology

any functional anomaly of any exocrine gland whose secretions are excreted via exocytosis from secretory cells into an epithelial-walled duct or ducts and thence onto a bodily surface or into the lumen; the gland releases its product and no part of the gland is lost or damaged

Exact source: MP:0013557

Members (58):
- Aqp5 (aquaporin 5)
- Il2ra (interleukin 2 receptor, alpha chain)
- Prkdc (protein kinase, DNA activated, catalytic polypeptide)
- Cyp19a1 (cytochrome P450, family 19, subfamily a, polypeptide 1)
- Six1 (sine oculis-related homeobox 1)
- Oprk1 (opioid receptor, kappa 1)
- Lat (linker for activation of T cells)
- Slc9a1 (solute carrier family 9 (sodium/hydrogen exchanger), member 1)
- Trim21 (tripartite motif-containing 21)
- Traf3ip2 (TRAF3 interacting protein 2)
- Bbs2 (Bardet-Biedl syndrome 2)
- Mbd2 (methyl-CpG binding domain protein 2)
- Xcl1 (chemokine (C motif) ligand 1)
- Fas (Fas cell surface death receptor)
- Nkx3-1 (NK3 homeobox 1)
- E2f1 (E2F transcription factor 1)
- Chrm3 (cholinergic receptor, muscarinic 3, cardiac)
- Hs3st3a1 (heparan sulfate (glucosamine) 3-O-sulfotransferase 3A1)
- Clec4a2 (C-type lectin domain family 4, member a2)
- Aire (autoimmune regulator)
- Ptpn6 (protein tyrosine phosphatase, non-receptor type 6)
- Tfcp2l1 (transcription factor CP2-like 1)
- Slc12a2 (solute carrier family 12, member 2)
- Fgf10 (fibroblast growth factor 10)
- Mc5r (melanocortin 5 receptor)
- Polb (polymerase (DNA directed), beta)
- Ctsb (cathepsin B)
- Clcn2 (chloride channel, voltage-sensitive 2)
- Tlr7 (toll-like receptor 7)
- Ctla4 (cytotoxic T-lymphocyte-associated protein 4)
- Tgfb1 (transforming growth factor, beta 1)
- Trex1 (three prime repair exonuclease 1)
- Il4 (interleukin 4)
- Socs1 (suppressor of cytokine signaling 1)
- Ctsl (cathepsin L)
- Chrm5 (cholinergic receptor, muscarinic 5)
- Mark2 (MAP/microtubule affinity regulating kinase 2)
- Pip4k2c (phosphatidylinositol-5-phosphate 4-kinase, type II, gamma)
- Grk5 (G protein-coupled receptor kinase 5)
- Foxp3 (forkhead box P3)
- Pts (6-pyruvoyl-tetrahydropterin synthase)
- Ccr7 (C-C motif chemokine receptor 7)
- Ccnt1 (cyclin T1)
- Slc5a8 (solute carrier family 5 (iodide transporter), member 8)
- Fcgr2b (Fc receptor, IgG, low affinity IIb)
- Mtus1 (mitochondrial tumor suppressor 1)
- Hs3st3b1 (heparan sulfate (glucosamine) 3-O-sulfotransferase 3B1)
- Id3 (inhibitor of DNA binding 3)
- Bbs4 (Bardet-Biedl syndrome 4)
- Lrrc26 (leucine rich repeat containing 26)
- Il12rb2 (interleukin 12 receptor, beta 2)
- Relb (Relb proto-oncogene, NFKB subunit)
- Prlr (prolactin receptor)
- Foxo3 (forkhead box O3)
- Trpc1 (transient receptor potential cation channel, subfamily C, member 1)
- Il2 (interleukin 2)
- Ctss (cathepsin S)
- Slc33a1 (solute carrier family 33 (acetyl-CoA transporter), member 1)
